commissural neuron axon guidance
Homo sapiens, miEAA, miRPathDB GO Biological process mature

microRNAs (4):
- hsa-miR-16-1-3p
- hsa-miR-200c-3p
- hsa-miR-206
- hsa-miR-29a-3p
